# phosphotransferase activity, alcohol group as acceptor

Organism: Homo sapiens
Source: Harmonizome dataset GO Molecular Function Annotations
Set type: molecular function
Association: gene-molecular function associations from curated gene annotations
Measurement: association by literature curation

Catalysis of the transfer of a phosphorus-containing group from one compound (donor) to an alcohol group (acceptor). (Gene Ontology, GO_0016773)

Genes (690):
CIT, TNK2, PFKP, PRKCD, CDK5R1, BMX, WNK2, PKLR, DGKG, PFKFB2, HKDC1, PAK6, CCNB1, AKT3, RAF1, STK32B, SPHK2, MAPK11, ERBB4, CEP43, IDNK, FASTK, STK39, MYLK2, CSNK1G1,
PKN3, PEAK1, IP6K2, CDK12, NRP2, MERTK, ABL1, PXK, CPNE3, BRSK2, SHPK, SYK, PFKFB3, CDK1, CSNK1G3, MAPK1, CDK11B, MAK, PANK3, NEK6, ULK4, CASK, MAPK4, TAOK1, CDK17,
GTF2H4, MKNK2, AURKC, PIP4K2C, CDK16, TAOK2, NPR2, NEK4, ROS1, ATR, PIM3, FCSK, WNK3, DGKD, BTK, PKM, CSNK1A1, MMD, ULK2, PNCK, PIK3R6, PASK, DYRK2, GRK1, CHEK1,
NOL9, STK36, HSPB8, PIK3C2G, CLP1, ACVR1C, PRKX, FGFR1, NEK8, LMTK2, MYO3A, GAK, EIF2AK4, COASY, PDK1, MAPK14, CILK1, CDK6, MKNK1, CAB39, KSR2, COQ8B, PI4K2B, FLT4, JAK2,
MAPK10, ERCC2, CLK3, MUSK, GK2, INSR, GRK6, LTBP1, ROCK2, CERK, MAPK13, TRIB1, CDKL1, KDR, RYK, TGFBR2, DGKI, GUCY2C, ITPK1, KSR1, CDKN1A, IP6K3, TP53RK, RIOK2, KCNH4,
TESK1, MAP4K3, EIF2AK3, RPS6KA6, MARK1, ITPKA, PRKCI, PBK, DCLK1, TRPM6, RIOK3, SBK3, STK35, ULK1, ANKK1, CAD, FASTKD2, CAMKK1, CSNK2A3, ETNK1, CDK7, DCLK2, DMPK, GUCY2D, TSSK3,
SNX15, TGFB2, KCNH2, PTK2B, CSNK1D, ADCK1, PPP4C, EPHB2, SIK3, BMPR2, EGFR, SRC, PIM2, MAP2K3, HMGA2, ITPKC, NRBP1, MAP4K2, STK33, BCR, PRKCH, EFNA4, PRKDC, STK38, MAPK12,
STK32A, GK, TRRAP, PIP5K1B, PDPK1, PRKG2, SGK2, STK3, CAMK1D, ULK3, PRP4K, TESK2, EPHA2, PRKAB1, PKN1, KCNH3, RFK, FASTKD4, NUAK2, DYRK1B, CAMKK2, MYLK4, MET, CDK3, MAP3K13,
HUNK, PRKAG2, PFKFB4, LMTK3, AKAP13, PTK2, PKN2, PDXK, CCND3, ADCK5, IPMK, EPHB6, IRAK4, GLYCTK, TKFC, EFNB3, MAPK3, PRKCE, LATS1, BCKDK, CDC7, NEXN, TRIM28, IKBKE, AAK1,
MAP3K10, OXSR1, HYKK, PAK4, MAP2K2, PDGFRB, HIPK3, ACVR2A, TRIM27, CDC42BPA, MAPKAPK5, PHKA2, MAP3K3, PIK3C3, CDKL5, STK26, GALK2, HK1, ROCK1, DYRK1A, TLK2, G6PC1, NLK, MAP3K2, PIK3R4,
DCLK3, STK24, CSNK2B, MAP3K15, TSSK2, MAP3K20, PIP5KL1, TLK1, EPHB1, ROR1, PRKAA2, CDK19, PHKG1, CDC42BPB, FYN, FGR, DSTYK, TRIM24, CSNK1A1L, ERBB3, NPTN, CDKL3, ITK, PRAG1, PRKAG1,
EPHA10, PRKG1, AVP, DDR1, PIP4K2B, PDK4, MNAT1, PNKP, MAPK9, HIPK4, TTBK2, MAP4K4, PDGFRL, CHEK2, NTRK1, SCYL1, KCNH1, LIMK1, STK17A, DGKA, RNASEL, STRADA, PRKCZ, XYLB, PIM1,
CDK15, MOS, TSSK4, RPS6KA2, PDIK1L, HK2, MAST3, MAP3K5, MAP3K9, ITPKB, PRKAA1, TTBK1, MAPK8, DGKB, CAMK1G, DAPK1, CERT1, MAP2K5, CASS4, EPHA5, AURKA, PI4KB, LMTK1, IRAK2, FER,
PFKM, CERKL, ARAF, ABL2, SPHK1, EPHA3, MARK2, LIMK2, NT5C2, MAST2, SQSTM1, SIK2, AXL, SBK2, DOLK, CSK, PIK3R3, CHKB, CAMK4, KIT, ACVR1B, TIE1, PRKCB, MAP3K7, CCL2,
TRPM7, SNRK, RPS6KB1, ALPK1, MVK, NADK, VRK1, EPHA4, ATM, DGKQ, MAP3K4, IP6K1, ACVR1, RIPK3, ROR2, NRBP2, POMK, GTF2H1, BUB1, CAMK2D, PRKCQ, PIK3C2A, EPHA6, PDK3, SLK,
MAP2K6, STK10, CDK4, PFKFB1, TRPT1, ALPK2, CHUK, SRMS, CCNH, TRIO, GRK7, NMRK2, ALK, CLK2, GSK3B, CDK8, PFKL, BMPR1B, LTK, PIP4K2A, GRK4, CDK20, CAMK2G, HK3, ALPK3,
PLK1, MATK, KHK, DGKE, SBK1, EPHB3, STK38L, PLK2, PAPSS2, DGKK, ADCK2, KALRN, RPS6KC1, IPPK, CDC42BPG, CDKL4, CSNK2A2, RIPK2, RIPK1, MAP3K19, LRRK2, PIK3CA, CDK2, NEK11, SOX9,
MYLK3, HIPK2, CAMK2B, DAPK3, ZAP70, NTRK3, CDK13, CCL3, MLKL, FLT3, BUB1B, MOK, PIK3R2, PIK3CG, PLK3, STK40, FASTKD1, HCK, FAM20C, TEK, MAST1, PAK2, AURKB, RPS6KA3, PINK1,
DAPK2, RPS6KA5, CSF1R, OBSCN, GALK1, TTN, NUAK1, ETNK2, LTBP4, GRK2, SGK1, NPRL2, FES, PANK4, N4BP2, PIK3CB, INSRR, DYRK3, WNK4, PIP5K1C, MYLK, ERCC3, NAGK, CDK18, EFNA3,
NEK7, TWF1, PHKG2, GTF2H3, PRKD1, TTK, IRAK1, STK25, CDK11A, MTOR, RPS6KA1, NADK2, MYO3B, LCK, BMP2K, TNIK, PIK3CD, BAZ1B, SMG1, ADPGK, MARK4, CSNK1G2, JAK1, TGFBR3, PHKB,
ERN2, ACVR2B, TAF1, IRAK3, PAPSS1, PANK1, AKT2, ATP23, STK31, FLT1, RPS6KB2, FASTKD5, GCK, MINK1, CDK9, CHKA, KCNH5, MAPK7, GNE, PKDCC, RET, STK16, MAPK15, EPHA7, CDK10,
CSNK2A1, TRIB2, EIF2AK1, PRKD3, MAP3K21, TAF1L, TAOK3, SRPK3, PLK5, SHC1, MAP3K8, PDK2, CCNK, WEE2, MAPK6, HASPIN, CDKL2, RELN, PRKACA, UHMK1, CLK4, BMPR1A, RIOK1, PKMYT1, FGFR3,
CRIM1, DGKZ, PRKACB, STK11, CCND1, CDK5, NTRK2, PGM2L1, MAP2K1, YES1, GUCY2F, EFEMP1, AGK, NEK5, NEK10, VRK2, FRK, MAPKAPK3, TGFBR1, TYRO3, NIM1K, FGFRL1, HIPK1, ERN1, ILK,
NEK1, SRPK1, DCAF1, PRKACG, MAST4, LRRK1, PHKA1, TYK2, TXK, PLK4, MAPKAPK2, NRK, STK17B, MARK3, PRKAG3, KCNH8, CLK1, STKLD1, STK4, PTK6, IGF1R, IKBKB, MAP4K1, MELK, PSKH2,
PRKCA, PSKH1, TNK1, PIKFYVE, PRKCG, CAMK2A, STYK1, TBK1, ADK, ACVRL1, MAP2K7, PRKD2, NEK3, TEX14, MAP4K5, FGGY, NMRK1, PIK3C2B, BLK, BRSK1, MAP3K11, PANK2, PAK1, AKT1, MAP3K6,
PTK7, MAP3K1, GK5, DCAKD, TBCK, CNTLN, DGKH, CAMKV, EPHA1, FGFR4, VRK3, CDK14, CAMK1, PDGFRA, GRK5, MAP2K4, PAK5, RPS6KA4, WEE1, CCL5, NPR1, ERBB2, JAK3, LYN, PAK3,
EPHA8, NEK2, MAP3K12, DYRK4, FGFR2, BRAF, PRKAB2, DCX, GSK3A, FASTKD3, TSSK6, MAP3K14, TEC, LATS2, CCL8, FAM20B, GRK3, RPS6KL1, NRP1, MASTL, IGF2R, PI4K2A, AMHR2, RBKS, PI4KA,
MMD2, SRPK2, WNK1, WHR1, STRADB, NEK9, EIF2AK2, MST1R, EPHB4, TSSK1B, PIP5K1A, SCYL2, SPEG, DDR2, STK32C

Link: http://amigo.geneontology.org/amigo/term/GO:0016773
